# H3K27me3_kidney epithelial cell_hg19_1

Organism: Homo sapiens
Source: Harmonizome dataset ENCODE Transcription Factor Binding Site Profiles
Set type: transcription factor binding site profile
Association: gene-transcription factor binding site profile associations by binding of transcription factor near transcription start site of gene in cell line
Measurement: transcription factor DNA-binding by ChIP-seq

Genes (2169):
FGF22, AZGP1, FLI1, GAREM2, HP, ENTREP2, KLK7, CCDC38, ARHGAP44, FFAR1, DCHS1, CYP26C1, CKM, FREM3, CCNO, ADAP1, E2F8, CHAD, HSPA7, GPC1, GPR119, EPAS1, CABP1, ACY3, GNG8,
CAMK2N2, DNAH2, CNIH2, COL25A1, KIAA1210, FOXL2NB, KLF8, DOK6, CD48, GJB4, AHSP, DEPTOR, CLC, FGF6, FAM138E, GAD1, GRIN1, ACKR3, ANKRD33B, PAK6-AS1, CSTF2T, ITGAM, CFAP210, GIPR, GDNF,
ANKRD35, CD8A, ASS1, HCN4, APBB1IP, IFNA2, GDF10, GHR, IFI30, AP3M2, CLDN18, GCGR, CHRDL2, FBRSL1, ITGAL, GALNT18, DOCK2, GRK3, EVA1C, KLF2, ACVR1C, APOH, FAM153A, KCNA5, ABCC13,
CUX2, CH25H, KCNF1, CHL1, CRYBB1, ASPRV1, IKZF3, CCN1, CLK3, DNMT3L, GFAP, ABCC12, CDH18, KCNA3, HAS3, HELB, ADAMTS14, CEP131, HEY2, IL22, BTG4, ATP6V0CP3, C1QTNF2, KCNH6, GABRQ,
FBXL15, KIF19, PZP2P, ABTB2, ANO3, ANKDD1A, ASPHD1, ACTN2, FAM13C, HERC5, GRIK5, DLX5, CDH22, IL6R, GRIA1, CNN1, KLF9, ALOX15B, C1QL2, EPOP, FNDC1, HSD3B1, KRT79, EPN3, HCN2,
ACSF3, HAR1A, FGF9, SHISAL2A, C22orf31, ADRA1D, ADIRF, FSTL5, COMP, GATM, ITPRIPL1, CDHR4, CDH11, CHRNA7, HTR1E, G0S2, APCDD1, GRM5, RETREG1, FOXA2, EBF3, DLX6-AS1, GFRA3, ALX1, DSCAML1,
KLK5, CHADL, LINC02249, KLRG2, KATNAL2, BMP8A, ITM2A, CHRNA4, FABP7, CRMP1, HBM, CBLN2, FANCE, LRATD1, C17orf100, FOXA3, ACOT11, CAMP, INA, CLDN3, HECW2, ISL2, FBXO41, EVPLL, TAMALIN,
ADAM22, CLUHP3, FAM138D, CTSF, C19orf73, FAM43B, LINC02875, FBP1, GABRG3, FREM1, BAIAP3, HOTTIP, RUBCNL, CERKL, CA8, IFNA14, CALCB, ANKS1B, ADAM23, SPMIP7, APOA5, INSYN1, KLF1, AZIN2, CMPK2,
DPP7, F13A1, ARTN, GRIA4, COBL, FOXB1, FOXB2, GNG2, IRX6, HLA-L, FBXO25, EN2, CCR10, EFCAB12, FXYD7, JAKMIP1, CDH15, DMRT2, IL17RB, JPH4, BUB3, HTR7, CPSF4L, ANKRD29, HTR6,
PGGHG, FCRL3, CABP7, INSR, HCN1, INAFM1, GRIN2C, CROCC, INSYN2A, ATP6V1B1, KCNK9, GAPT, CHN2, GSG1L, BCL2L11, FAM162B, ZNF473CR, BRSK2, TAFA2, GALR1, ABI1, CTXN2, TSPOAP1, EXOC3L2, COL6A1,
FXYD4, DUOX1, ADCYAP1, HPN, DERL3, CCDC185, ACE, GRM8, GDAP1L1, GLB1L3, KCTD19, EIF4E1B, FLT3, HSF4, ILDR1, C16orf82, HRG, GJC3, APCDD1L, GGT6, COL24A1, GREB1L, ACTA1, HECW1, KLF14,
ERAS, CFD, FAM78B, ACOT12, ALDH5A1, LMTK1, FLJ42102, DCX, GLDN, ITGA8, GDAP1, GLP1R, CBLN1, EBF2, CHURC1-FNTB, CBX7, B3GNT7, GJD2, BAALC-AS2, FBLN5, ERICH1, GSTM5, FRAT2, CXCR4, ESAM,
AP1S2, ERN2, GPR137B, CRYGA, GNG7, HPDL, GLRX3, GFRA2, FAM20A, EPHA3, KL, HCG4, CLDN11, DGAT2, STUM, HSPA6, CFAP90, COL6A2, GIPC2, DOCK8, CRY2, GPR61, IL20RA, COL9A2, CELSR3,
HAP1, JAG2, FAM217A, HSD17B6, ADGRA2, ADGRG2, IGFL3, FAM181A-AS1, HOXD13, ELAVL2, BHLHA9, FRRS1L, DUSP15, GFI1, RIPOR2, CACNG3, CNIH3, ADORA1, GRID1, HLA-H, BSN, HSD11B2, H1-0, BATF3, FGF13,
DIAPH2, CACNG8, E2F2, CFAP144, ERBB3, KRT85, OTULINL, CNTN1, ADAMTS17, ISLR2, GNG4, ADAMTSL1, AQP4-AS1, IRX2, IRS4, KCNA4, COX4I2, HEPACAM, EPHA5, IFITM1, CHRNG, HTR2C, CEMIP, CACNA1A, BHLHE22,
FOXD3, COL9A3, DNAAF1, TAFA5, GATA4, AHCY, KIF17, GSC2, GAB3, FRMD3, KCNH5, BEND4, BANF2, DUSP26, DIPK1B, ADRA2C, HOOK1, FAM3B, DMRT3, FAM167A, IGSF21, DPEP3, PHF24, ITIH5, GREM1,
ERICH6B, COX6A2, HOTAIR, GRIP1, GPR63, AKR7A3, GAP43, CA10, CGNL1, GPR148, F2R, JPH3, ITGB4, CYP1B1, CPNE6, KLHL41, C22orf42, DLL4, ANKRD20A3P, AGAP1, CCDC85A, C8A, ENO4, ELOVL7, CACNA2D3,
CCK, DUSP18, C1QTNF1, C5orf52, CCL18, FGF14-IT1, CFAP100, DPY19L2P4, BLVRB, FGF5, C1orf53, GZF1, HES4, CRTAC1, DMRT1, AUTS2, EFHC2, CADM4, COL22A1, JMJD7, CXCL13, CPVL, CLDN19, GPRC5B, ADSS1,
GBP4, GPSM1, ERVMER34-1, ASPDH, HIC1, KCNC3, ART5, FLRT2, CSMD3, DGCR6, IGF2-AS, CITED1, GPC5, INHA, CHST1, GADL1, COL4A5, CACNG4, ELAVL4, FBLN2, ADAMTS5, C1QTNF7, CLVS1, GATA6, AJM1,
FXYD1, BCAN, CCDC88B, HMGCLL1, EMILIN2, MINAR1, AFF2, KCNK3, DNAH11, JMJD7-PLA2G4B, IL37, KLHL13, APOB, FBXO39, CYP17A1, GRP, KCNA7, FOXN4, AP1M2, ADAMTS10, TENT5A, KIF1A, KNDC1, ATP1B2, AMH,
ALOX5, COL6A5, DPYSL5, CR1, ATP13A1, DNASE1L3, GLDC, KRT19, CDRT15P3, DNPH1, GP5, CYP2A6, FADS6, HOXA13, GLTPD2, FKBP4, DPYSL4, KHDRBS2, CCR6, IL27RA, KCNH4, JAG1, GPR85, BDKRB1, IL9,
FBXL21P, CNKSR2, CDKN2A-AS1, CYSLTR2, EGFR, GMPPA, CYP4X1, EFS, KREMEN1, HUNK, CTPS2, HBQ1, C2orf72, CEACAM16, GPR143, ADAMTSL3, KCNT1, HBA1, BEAN1, GAL3ST1, C1orf94, ALDH2, CLDN5, FOXQ1, ATP2C2,
CPAMD8, FAM215A, DAPK2, ANO1, CPNE5, KCNH1, FLJ43879, DMRTA2, GRIK3, CCL19, FZD5, GLRA3, ART1, FGD3, IFNW1, CNRIP1, CCNP, KLF4, FATE1, HAND1, FEZF1, ARHGEF25, CARD10, FOXP2, ASPG,
GRIN2D, KCNB1, C1QTNF12, FBLL1, CHRND, ERICH3, FAM174B, CD3E, IL17REL, CPNE4, AIM2, EN1, HHEX, BRINP2, ANKRD36BP2, CBS, TEX56P, IFNA8, HS3ST2, ICAM4, RNASE2CP, CLMB, HES3, KDM7A, GUCY2F,
KCNJ5, ETNPPL, AQP3, C6orf141, CERS4, KIAA0087, ANKRD63, GIMAP8, GATA2, GABRA2, FBN3, ICOSLG, DGCR5, NEXMIF, B4GALNT2, DDX25, GPR37L1, IFNA21, CHST6, CLRN2, CCR7, ACER2, CELSR1, ADCY1, EDN3,
GJA10, HS6ST2, ADAMTS2, B3GNT4, CIMIP1, HTRA1, KLHL32, FOXD2, DCLK1, TEX44, DKK2, KRT7, EBI3, FUT7, BMP5, GFPT2, CRB2, DMRTA1, CD248, GHSR, COL20A1, CACNA1B, FZD10, KCNN3, ENDOV,
IRX4, CHRNA2, CYP2A13, CCDC27, GRIA2, KCNC1, CR1L, GNA15, DAAM2, EFNB3, ESPN, FMN2, CCDC63, GRAMD2A, AK5, GABBR2, ALG1L2, CD14, CYP26A1, ARHGAP4, AQP10, HMGB2, FZD7, ABLIM2, HTR1B,
ELAPOR1, KNCN, EPHB3, CASR, AMDHD1, B4GALNT4, CHDH, IL15RA, GRIN2A, IRX5, C1orf159, GASK1A, GPD1, ISM2, GOLGA7B, DOCK3, CALB1, DCAF12L2, CNGA3, HOTAIRM1, ALOX15P1, EPHB1, CACNG7, DLX3, ELANE,
EMX2, INHBB, KCND2, FAIM2, DBP, CYP4F22, AGAP2, ATP1A2, FUT1, ELOVL2, GALNT12, CFAP276, BGN, IL1RAPL2, TOGARAM2, FOXL2, CRYBG1, IFNA5, AGAP7P, GPR55, ARRDC1, IGFALS, IL36R, GSX1, GLRA4,
ADGRD1, CYP2E1, UQCC4, CFAP58, C10orf71, KCNJ6, SEPTIN4, ADGRG7, KCNK12, B3GAT2, CARNS1, CFAP77, CACNA1H, INTS4P1, ADARB2, KCNC2, FGFR3, FLNC, KISS1, FBXL8, BCOR, CHST13, CD164L2, DRD4, GPT,
FBN2, EFCAB10, DOCK10, GPR62, KRT72, FAM135B, ARHGDIG, ALPL, ARHGAP45, DTNB, HMGCS2, GAS7, HCG26, AGAP11, ADGRB1, HEPACAM2, CCDC175, GDF7, FAM171A2, BNIP5, ANOS1, CRABP1, IL20, ARHGAP40, JPH2,
ARL4C, ATP8A2, HPCA, HES7, DLL3, FOXC1, ADGRB3, CBX8, GABRA3, EML5, CYP2S1, ANKRD26P3, HSPA2, AMIGO3, ATP2B2, ASRGL1, CALML5, CACHD1, ESX1, CRX, ADRB3, GLT1D1, ASCL4, FGF18, IL27,
CLDN9, CFTR, IQSEC2, CA4, DPEP1, GPR150, FAM222A, EYA1, FLJ44511, CABP4, CHST7, GRM6, IQCJ, HCK, CHAT, IRX1, TAFA3, C7orf57, HCRTR2, ARHGEF4, AGO1, ANGPTL4, KCNK15, IFNLR1, JAKMIP2,
DEFB126, HOXA5, GABRG1, ELN, GPR83, CNGB1, EPHB6, CBX4, CADPS, FUT9, DPP6, AKAIN1, RIPOR3, KLK4, HID1, HSDL1, ALOXE3, CACNG6, BHLHE23, IFNA16, C20orf96, CRISP2, GRM2, KRT78, FNDC11,
GPR37, HES6, DIO1, HES2, FANK1, CTNNA2, ASIC4, CYSTM1, GUCA2B, HOXD12, FOXG1, FLJ45079, ATP6V1C2, ADAMTS19, CACNB2, CACNA1E, GGTA1P, GLS2, HAPLN4, GALR3, CPA3, ABHD12B, DRD2, IL36G, CHIT1,
JPH1, ATP2A3, CDO1, KCNJ2, BRD3, CKB, GFRA4, CDH12, DLK1, IFNA7, CPT1A, CD302, ADCY5, COCH, FOXD4, DIRAS3, IQCJ-SCHIP1, ASIC1, CRCT1, KCNV1, CYTH4, GPR3, GUCA2A, EGFL6, DUSP9,
ALPI, CORO6, COLEC12, CCDC39, ATOH7, APLP1, DLEU2, COL15A1, GAB4, CYP8B1, CEACAM21, ANGPTL2, CYP19A1, IL17D, KCNIP3, COL1A1, KCNK13, DLX4, EPX, LINC02716, KLHDC8A, FUT2, ANO2, ARHGAP22, EFCC1,
GBX1, KIRREL3-AS3, CLXN, BRS3, CCDC184, KLC3, CAMK1D, CLCNKB, ATP13A4, COL14A1, CBLC, CFAP161, CSMD2, HJV, AQP5, CD8B, HLX, CSPG5, CHGB, GALP, FAM89A, ABHD1, CDK5R2, CRMA, HRH3,
ADAMTS20, CSHL1, HOXC11, INHBE, GRK1, CPT1C, GPR20, BARX1, HOXA7, FOXI2, ECEL1, CBX2, AIRE, GAL3ST4, CPEB1, ANKRD18DP, ITIH1, AGBL5, CILP2, HS3ST6, AQP8, BAHD1, CACNG1, FAM131B, ANO4,
CPZ, CMKLR1, CRYBB2, DOC2A, CNTN4, BCL6B, CALHM2, AKR7L, BRINP1, CCDC170, CTLA4, HTR3C, KDELR1, PGCKA1, FA2H, CA12, HRH2, DNAH10, ISL1, GABRA1, DOCK8-AS1, CCL17, CAMK1G, BTG2, CIDEA,
FOXH1, ANKRD65, CCDC183, ACVRL1, ARVCF, KCNAB3, FOXE1, UQCC6, KCNK4, ACSL6, COL12A1, CLEC14A, CYYR1, COL4A6, DCTN2, HOXB13, GABRB3, KLHL14, CIMIP2C, CWH43, HR, CIART, CBR1, ALDH1L1, GSC,
IGFBP1, CHSY3, ABCG4, DIO3OS, ADM2, CIITA, FRMD1, CSF3R, BCL2L10, EGR4, ABO, ITGA7, IKZF1, BEGAIN, BICDL2, GALNT16, B3GAT1, CETP, CISH, GAS2L2, EIF4E3, CXCR2P1, ASXL3, HBA2, GRHL1,
DNAH8, GPM6B, ANKRD20A11P, BCL11B, BSPRY, ESRP1, GPR173, INPP4B, CORIN, KCNA1, AIPL1, GPC3, HNRNPLL, GPR26, INSM2, CMTM4, KCNE5, CRIP1, CAMK2B, GJD3, CELF3, FRG1BP, ABHD6, EEF1A2, C1QL1,
FLT3LG, CCKAR, FIGLA, IGF2, ABHD14B, IFITM10, ANKRD20A5P, HMX2, CCDC166, GLRA1, KIF26A, ABCA3, GIPC3, ATAD3C, FOXJ1, KCNMA1, CD160, DNAH3, PAX6-AS1, GPX3, EOMES, FAM78A, BSPH1, GJD4, ALDH3A1,
ACAN, AVPR1B, BMAL1, AR, BNIP3, CMTM2, CCDC144NL, ANKRD20A2P, ANKRD24, CLDN23, ARHGEF26, CCDC3, CCDC140, EYA2, INS, CEACAM8, ADARB1, HSPB2-C11orf52, CDC42EP5, ABTB3, GRM1, ADGRL1, C1QTNF5, IHH, FRAT1,
HDDC3, EPHA1, HELT, CREB3L3, DYNC1I1, ADAMTS4, MATCAP1, ISM1, ABCC9, SPATA31J1, IRF8, KCNG1, AQP6, CLCNKA, CALCA, LY6S-AS1, CHRDL1, COL19A1, FIBCD1, KCNK5, INKA1, ATCAY, A1BG-AS1, CCKBR, FAM234B,
EPS8L1, ALX3, ITGA6, ADORA2B, ACTC1, HAPLN2, ABCC8, ECEL1P2, FXYD3, GPR142, ABCA4, KIAA1755, HMGB3P1, COLQ, HS6ST1, ASIC2, CAMSAP3, C3orf36, CYMP, IL22RA1, COL2A1, EPHA10, EGR2, AQP7, ATXN8OS,
GCOM1, CDHR1, FZD8, GRM3, AGTR1, KIT, FLJ36777, CERS1, ANKLE1, KCTD1, HS3ST4, ADGRG5, HCCAT5, GOLGA8B, FAM153CP, HOXC12, FCHO1, CNTNAP1, ERICH4, C14orf132, H19, MEIOC, HRK, CIMIP5, CHCT1,
ARL5C, CTSH, ESPNL, C5AR1, HEY1, AMPH, ADD2, ADORA2A, EMILIN3, CALY, ACTN3, FEV, CXXC1P1, CA9, GNAO1, C20orf202, CHRD, EPHX3, CELF4, DDIT4L, ECE1, ITGA11, ASB16, CST6, C10orf53,
AARD, GNAS, EPB41L4B, IGSF9B, KCNH8, DUSP4, KCNIP2, KDR, FGR, CD79A, ENTPD2, COL6A3, ADAMTSL2, CERCAM, BAALC, C12orf56, DACH2, GSX2, CPNE7, CES1P1, GNAO1-AS1, DEUP1, GDF6, IGFL2, ASTL,
FAM133A, ARHGEF19, GTF2A1L, CHRM1, DEGS2, FHOD1, CACNA1D, BPI, FNDC5, CCDC180, DSC3, FAM184B, KCND3, CLEC11A, HSPB2, CASKIN1, GPR12, GNMT, CDX1, ILDR2, DLG5, ADAMTS12, CEBPA, CELF5, C11orf87,
ENTPD8, C1QTNF4, ACTL6B, FAM163A, DOK7, CNNM1, ANKRD20A8P, KCTD15, FXYD5, BICDL1, KLK8, MIR9-1HG, ARMCX2, KCNN2, HS6ST3, FRMD4B, CRYGB, COX6B2, CDHR3, EMX2OS, FGF4, FOXC2, HAO2, DNM1P35, HAPLN1,
ADAMTS18, CNNM2, HEMGN, CEP162, EML2, GPR160, FAHD2B, CCDC102A, CRABP2, CYP46A1, KLHL1, ERG, ADRB1, AMPD3, ARC, DSG2, GRIN3A, ANKRD6, HAS1, FAM181B, ARHGEF6, CLDN7, BEST2, APOE, GBGT1,
DLG3, GPR27, FAM169A, CLEC18B, IL1R2, BACH2, CALML6, AVPR1A, ITPKA, CHRM4, AMN, CFAP141, GAD2, KLHDC7B, EMID1, CLEC3B, FSTL4, EGLN3, F7, DRAXIN, DKFZP434J0226, KRT81, EGFLAM, IQCF5, CYP27B1,
ATP10A, A1BG, HES5, DCSTAMP, A2M, ELOVL4, FLJ33534, JAM3, HAND2, HPSE2, ADAMTS15, DNAL4, ELOVL3, GJA3, FLT1, CCBE1, GJA4, ADAMTS16, KCNIP1, CADM1, IL21R, HHIP, ADCYAP1R1, C2CD4B, GNAZ,
CAPN13, KCNA6, FGF17, ALKAL1, HLF, GPR153, FOXD4L5, TEKTL1, CRLF1, AGBL4, DLGAP1, GALNT3, BDNF, IQGAP3, GABRD, GPR25, GPR4, HOXB5, DDC, KCNH7, ARX, COL11A1, CACNA2D2, BTBD17, KCNG3,
C1orf87, HDC, FOLR2, FGL2, BCR, GREM2, ACHE, CRYGD, DNASE1L2, HAND2-AS1, ACBD7, BMP3, HOXA1, CALCR, ASCL2, BCL2, CSMD1, C1QL3, ADGRD2, ARID3C, FOS, COL13A1, CREG2, HAR1B, DMKN,
ACSL1, HS3ST3B1, DYDC2, COL27A1, EBF4, HAMP, BMP7, FBXL16, FEZ1, CTTNBP2, FAM81A, IRX2-DT, BHMT, SHISAL2B, ACSL4, CAMK2A, COLCA1, FRMPD4, EVX2, IGFBP3, KCNAB1, GPR101, HSPA12B, ASIC3, KCNJ11,
CA14, HOXD3, HOXC8, FEZF2, KCNQ1, CIBAR2, CRYBA2, AK9, DMBT1, GARIN5B, GUCY2EP, FANCI, ADAM8, ARHGEF15, FXYD6-FXYD2, IGFBP4, DYSF, CLIC6, KCNH2, IGDCC4, CHST8, ABCB4, CFAP74, EPHA4, GRAMD1B,
ADAM11, HS3ST1, GJB2, FGF19, KISS1R, EBF1, CMTM5, ATP11AUN, ATP6V0A4, C20orf203, BTN1A1, ANO7, GALNT15, FBLN1, HPSE, IFITM5, EDA, HSD11B1L, CXCL16, FIBIN, KCNMB4, ADRA2B, FAM120A2P, DRC2, IGFL1,
CELF6, CHP2, ADIPOQ, EGR3, CAPN14, CTSL3P, CST7, COL1A2, CYS1, C2CD4D, C3orf80, HHATL, KCNIP4, HOATZ, IL10, CARD14, COL26A1, DEFB1, ASGR1, CFAP157, ENHO, ARRB2, CD300A, GRHL3, INS-IGF2,
CRACDL, DHDH, ASTN1, FOXE3, EEF1DP3, HPCAL4, KIAA0319, DISP2, CDX2, KCNMB2, CPLX1, HEYL, ELMOD1, ATOH1, KCNJ4, ENTPD3, HTRA3, CIMIP2A, CLDN4, CDKN2C, CRACR2B, KRT18P55, FAM110C, CHRNE, FGF14,
KCNB2, DLK2, KREMEN2, KCTD6, ANKMY1, ARHGAP20, KLHL40, ATP1A3, ADM5, APLN, HDAC5, C9orf152, EDAR, ABHD14A-ACY1, DCLK2, ITM2C, IGDCC3, GALNT9, ELAVL3, GUCY2D, CR2, CPXM2, GPRIN2, C14orf180, CFAP299,
FXYD6, SPATA31F2P, ENPP6, CCNI2, KIF5A, GFI1B, DIO3, GNAL, C17orf107, CLSTN3, ATP12A, HOXB8, IL10RA, CCDC85C, ESYT3, KCNG4, CRYBG2, ALKAL2, AIF1L, CLPS, C1QB, ABR, CCDC177, AS3MT, ARFGEF3,
DGKK, DUSP2, ACADL, DIPK2B, FLJ16779, C16orf96, ASB4, GLYCAM1, CD34, KCNQ3, FGF10, EFEMP1, DYDC1, GRID2, GPR78, ATXN7L2, GNG13, CSNK2A2, BMP8B, CYP24A1, DGKZ, GPNMB, DACT2, FLJ22184, TMEM121B,
CTXN3, EPO, DMD, FREM2, ADCY2, FZD1, ANKRD34B, B3GNT9, DPF1, ERBB4, EPB41L3, EPOR, HVCN1, GRIN3B, DBX1, CLSTN2, CNTN2, FZD9, HLA-DPB2, CBLN4, GAPDHS, KIAA1217, BCL2L14, FOXF1, FOXF2,
FGF20, BMP6, GPRASP2, DLX2, CPT1B, DPYS, BARX2, CCDC42, CD1D, HSD17B10, IFT38, FMNL3, GALNT13, CARTPT, PVALEF, GLB1L2, CDH23, DAB1, KLHL34, CPN1, GPR135, GBX2, KLHL33, ENO2, IL17C,
CPNE9, ASB2, EML6, GABRA5, CLEC4GP1, CA7, CRYGN, GNA14, CHD5, KLK14, ADGRV1, KCTD14, CBR3, CALB2, ACSBG1, ANKK1, ITGA9, AJAP1, BOLL, MICOS13, KCNJ12, IRAK3, GPR68, DHH, CEND1,
ICAM5, ADCY8, AQP1, KCNJ9, EMP2, FIGN, ALK, CNTN5, PCARE, KCTD12, TMEM266, CELF2, C1orf210, CTNND2, IQSEC1, ACP5, HTR3A, BEND5, EMB, ACOXL, IRX3, FAM124A, C14orf39, FGF8, CFAP92,
KANK4, AOX1, HMX1, PJVK, ALG13, FAM99A, GUCY1B2, ACTBL2, ITLN2, BSX, APBA1, GPR162, KDF1, FOXI3, CNPY1, FST, CDC20B, CYGB, CLDN25, ABHD17C, DPYSL2, KCNS3, CDC37, ADRB2, ANKRD34C,
ANKRD27, CSPG4, CDX4, GP1BB, TEDC1, GREB1, FAM163B, ACVR1B, CSN1S2BP, AMER3, GCM2, COL23A1, ESRG, NALF2, COL21A1, IGFL4, CIROZ, GUCA1A, GFER, KANK3, GALNT8, AMBP, ELMO1, AMER2, LINC02908,
CCNA1, JSRP1, GCM1, HGF, GHRH, AMIGO1, ABCA2, TENT5C, CFAP65, DRD1, CLVS2, CNFN, GFOD1, BAMBI, C12orf42, CAMK2G, CLCA1, F2RL3, H2AC2P, GNAS-AS1, FERD3L, FOXI1, CCR5, JAM2, CCDC110,
ESRRG, GABRR3, KRT83, CYP4F11, CNTFR, CDH8, DUOXA1, APLNR, GUCY1A2, BMPER, BRINP3, EVX1, CCDC13, BARHL1, CAMKV, KLF15, GRIK2, GDPD5, CYP26B1, KCNK10, ADAMTSL4, DLEC1, CCDC88C, DSCAM, FIMP1,
C2CD2, KCNQ2, FAM107B, C8orf34, KLHL35, KBTBD13, ATP4A, GPR149, GALNTL6, GPM6A, DDN, IFTAP, ADRA1A, CD151, FLVCR2, IL12RB2, CXCL14, DNM3, GAL3ST2, DCHS2, ERO1B, ADAP2, CGREF1, GABRG2, CYB5R2,
COL5A1, ABCA17P, GPX6, POU2AF3, CRH, EDARADD, CFAP69, FLRT1, CADM3, FAT4, DACH1, ADCY9, CACNA1C, BSN-DT, KCNK17, GPR179, GATA5, HNF1A-AS1, BMP1, C11orf96, EYA4, CPLX3, AZU1, SPACA9, GRHL2,
DLX1, CCDC60, KLK1, GYG2, ADAMTS8, FOXD4L1, GAL, DOC2GP, CADM2, CACNG2, CMIP, MOSMO, HBZ, GARIN4, GJA5, APOC1P1, GRM7, CAPN5, ESRP2, DEPDC7, FBLN7, AHSG, FOXD4L3, FRG2C, ARHGAP9,
GINS2, ECRG4, JUN, CSF3, ASB18, EFNA3, IGFBP5, COL5A3, FOLH1, CRHBP, CXCL17, BSND, KCNJ8, C7orf33, DIRAS1, HAAO, DNAI2, DIPK1C, ARHGEF7, KCNQ1DN, EFNA2, FAAH, HMX3, CD177, CHRM2,
EMX1, BCL9, IRF5, KLK2, FOXA1, CACNB4, IGF2BP1, DUOX2, B3GNT3, FGFR2, CASZ1, FCGR1CP, ATRNL1, KCNQ4, ADGRA1, FOXR1, C1orf115, ESM1, CD7, AQP4, KLK13, NICOL1, CDH3, CECR7, CDK5R1,
JDP2, DLX6, ADRA2A, ATOH8, EZH1, FRMPD1, ANKH, GJB6, KCTD8, EPHA6, CDH1, CD72, ITGA4, ADORA2A-AS1, DACT3, DLEU7, COLGALT2, ALDH1A2, CALHM6, ADAM5, BIK, DEFB124, ALOX15, KBTBD12, FAM178B,
GPR139, EGFEM1P, CERS3, C2orf68, GRIK1, CYP1A1, C1QL4, INSM1, ADAM33, BPIFC, GGN, C16orf89, FMOD, DEF8, FLT4, ALOX12, PEAK3, DGKG, IFT81, CDC27, BEX1, IQGAP2, KCNJ10, AMZ1, FNDC8,
GRIN2B, CLEC2L, C2CD4C, CD38, AIFM3, CYP2U1, KIRREL2, EMILIN1, CRIP3, GABRA4, CHRNA3, CCR2, FBXO40, CNTNAP2, HCRTR1, HOXC13, AZGP1P1, AVP, FFAR4, FAM110D, KLK10, C2CD4A, KCNN1, C1R, NALF1,
IL17B, ANKRD55, APOA1, DGKI, TMEM132E-DT, DRD5, HTRA4, ADCY4, ITGB2, FAM43A, IGLON5, GPR50, HTR3B, B4GALNT1, ARHGEF9, GRWD1, CA5B, DES, IGFBPL1, DKFZP434A062, HRC, HOXC10, HTR3E, KAZN, SACK1F,
ATP2A1, ANGPT4, DNER, HTR2A, C2orf80, CCNG1, KIRREL3, BMI1, ENTREP1, FRMD4A, ARHGEF26-AS1, DRGX, CHRNB4, HOXD10, KCNS2, IGFBP2, GPR158, CNTNAP4, ANKRD19P, KCNQ5, IFNA22P, ANK1, CNTNAP5, DUOXA2, CACNA1G,
ENOX1, APC2, CATSPER2, CCND2, CLEC4G, TLCD3B, HIF3A, CES5AP1, GRTP1, ERICH5, ANK3, CPLX2, CRYAB, ASCL1, CHURC1, IRF4, FGF3, ABHD14A, CNR1, CACTIN-AS1, CAMK2N1, IGSF9, DEFB132, INSRR, AK8,
C3orf70, HTR5A, HTR1A, DNAJC22, FGF12, GABRB2, LARGE2, ANKRD30BL, FSCN2, FRZB, CLDN10, ANO9, TAFA4, GPR88, CPXM1, CFAP95, CRISPLD2, ANPEP, ELAPOR2, GPR141, ADAMTSL5, GPR6, FGF23, DBNDD2, GNAT1,
KCNJ3, DLL1, CCSER1, FAM47E-STBD1, BPIFB1, GABRB1, CYP2J2, DBX2, KIF5C, HAPLN3, ETV7, KCNH3, DCTN3, HDAC9, BMP4, CDH7, CCDC136, KALRN, ASAP3, ALX4, EPHA8, CDHR5, CYFIP2, CCL1, ANKRD30B,
KRT6A, GAS2, CHRNB2, CHGA, KCNC4, FIG4, DTX1, GH2, GALR2, DCC, FZD2, BCL11A, ASTN2, GATA3, B4GALNT3, BARHL2, GDF1, CXCL12, ARHGAP36
